Organism: Homo sapiens
Source: Enrichr library Virus-Host PPI P-HIPSTer 2020
Set type: human proteins that interact, or are predicted to interact, with a virus or viral protein
Resource: http://phipster.org/

Genes (9):
- ARHGEF4 (Rho guanine nucleotide exchange factor 4)
- BAG3 (BAG cochaperone 3)
- BRCA1 (BRCA1 DNA repair associated)
- FN1 (fibronectin 1)
- GRB2 (growth factor receptor bound protein 2)
- SRC (SRC proto-oncogene, non-receptor tyrosine kinase)
- STAT1 (signal transducer and activator of transcription 1)
- STAT3 (signal transducer and activator of transcription 3)
- VCAM1 (vascular cell adhesion molecule 1)

Gene list: Yaba-like disease virus 53L protein (gene: 53L)
